Organism: Caenorhabditis elegans
Source: Gene Ontology annotations
Aspect: molecular function
Evidence codes: IPI physical interaction

Genes annotated directly (1):
- let-60 (Ras protein let-60): enables, IPI with lin-45 PMID:9674433

GO term: protein serine/threonine kinase binding
Binding to a protein serine/threonine kinase.
Identifier: GO:0120283
Parent terms: is a protein kinase binding
